microRNA set: AP2S1
Species: Homo sapiens
Database: miEAA, NPInter mature

microRNAs (8):
hsa-miR-342-3p, hsa-miR-663b, hsa-miR-194-3p, hsa-miR-2114-3p, hsa-miR-4279, hsa-miR-4287, hsa-miR-1827, hsa-miR-186-3p
